Organism: Homo sapiens
Source: miEAA, miRTarBase mature

microRNAs (56):
hsa-miR-103a-3p hsa-miR-107 hsa-miR-15a-5p hsa-miR-15b-5p hsa-miR-16-5p hsa-miR-181a-5p hsa-miR-181b-5p hsa-miR-181c-5p hsa-miR-181d-5p hsa-miR-192-5p hsa-miR-195-5p hsa-miR-215-5p hsa-miR-223-5p hsa-miR-2278 hsa-miR-297 hsa-miR-335-3p hsa-miR-3622a-5p hsa-miR-3661 hsa-miR-3675-3p hsa-miR-3686 hsa-miR-379-3p hsa-miR-380-3p hsa-miR-3935 hsa-miR-411-3p hsa-miR-411-5p
hsa-miR-424-5p hsa-miR-4262 hsa-miR-4274 hsa-miR-4302 hsa-miR-4423-3p hsa-miR-4495 hsa-miR-4519 hsa-miR-452-3p hsa-miR-4524a-5p hsa-miR-4524b-5p hsa-miR-4640-3p hsa-miR-4684-5p hsa-miR-4742-3p hsa-miR-4759 hsa-miR-4778-5p hsa-miR-4781-3p hsa-miR-497-5p hsa-miR-499b-5p hsa-miR-5007-3p hsa-miR-503-5p hsa-miR-5582-5p hsa-miR-562 hsa-miR-567 hsa-miR-619-3p hsa-miR-631
hsa-miR-646 hsa-miR-6499-3p hsa-miR-6503-3p hsa-miR-6798-3p hsa-miR-6838-5p hsa-miR-944

microRNA set: ZNF449
